Organism: Danio rerio
Source: Gene Ontology annotations
Aspect: biological process
Evidence codes: IBA biological aspect of ancestor; IDA direct assay; IEA electronic annotation; ISS sequence or structural similarity

Genes annotated directly (9):
- mettl16 (methyltransferase 16, N6-methyladenosine): involved in, ISS; IBA
- pabpc1a (poly(A) binding protein, cytoplasmic 1a): involved in, IBA
- pum1 (pumilio RNA-binding family member 1): involved in, IEA
- pum2 (pumilio RNA-binding family member 2): involved in, IEA
- rbms1a (RNA binding motif, single stranded interacting protein 1a): involved in, IBA
- rbms3 (RNA binding motif, single stranded interacting protein): involved in, IBA
- zc3h12aa (zinc finger CCCH-type containing 12Aa): involved in, IDA PMID:37001786
- zc3h12ab (zinc finger CCCH-type containing 12Ab): involved in, IDA PMID:37001786
- zc3h12b (zinc finger CCCH-type containing 12B): involved in, IDA PMID:37001786

Genes annotated directly: involved in, ISS (4):
fxr1, nudt21, tdrd7a, tdrd7b

Further genes annotated to more specific terms (173):
mov10b.1, mettl5, qkia, nanos2, fastkd3, upf3a, cpeb4b, hnrnpa0a, zgc:103482, nocta, bzw1b, si:dkey-29h14.11, dnd1, pcif1, zfp36l2, naf1, si:dkey-53i3.1, mettl3, guf1, zc3h14, dhx29, mrpl1, igf2bp1, tnrc6c1, pym1,
gigyf1a, lrpprc, tent5aa, elavl1b, disp2, gtpbp3, rack1, eif3k, alkbh5, samd4b, mettl14, nck1b, dcp1a, csdc2b, cnbpa, carhsp1, ago3b, cpeb3, shfl, pan3, cnot6l, qtgal, pde12, mov10b.2, eif4g2b,
gdnfa, zar1, patl2, eif4ebp3l, cnot10, patl1, eif2ak1, dazl, dicer1, tent4a, si:ch211-178n15.1, cpeb1b, noctb, ddx61, ireb2, parn, cnot3a, ddx6, nck1a, secisbp2l, dis3l2, si:dkey-189a9.6, igf2bp3, qtman, cnbpb,
sb:cb81, tent5d, mov10a, ybx1, mif4gdb, uqcc2, mir196c, si:ch1073-172f18.2, cnot1, sepsecs, mettl18, si:dkey-87o1.3, fastkd1, henmt1, wtip, ago2, dapl1b.1, ajuba, nanos3, slc75a1, cnot2, pan2, si:dkey-235h8.1, linc-mir30e-2, larp1b,
tut4, pum3, si:dkey-3h23.2, igf2bp2b, cnot7, dre-mir-124-4, cnot9, mrpl4, gigyf2, mif4gda, ago3a, samd4a, piwil1, eif4ea, zcchc17, nsun3, mir214a, mir199-3a, tut1, zgc:114130, igf2bp2a, fastkd4, si:ch211-233f10.7, cpeb2, dcps,
smyd5, dap, elavl4, usp16, zfp36l1a, eefsec, zgc:162730, rbm24b, taco1, coa3a, eif5a2, ogfod1, fastkd5, si:ch211-132d3.4, tut7, fastk, helz, rc3h1b, larp1, heatr1, trub2, eef2k, impact, bzw1a, pabpn1l,
trim71, tent4b, vip, larp4aa, eif3ha, larp4b, ythdf2, fastkd2, cyfip1, elavl1a, nanos1, meioc, bzw2, upf3b, jmjd4, tent5c, eif4e1b, cpeb4a, rbm24a, lin28ab, si:ch211-105f12.3, cnot4a, plekhn1

GO term: post-transcriptional regulation of gene expression
Any process that modulates the frequency, rate or extent of gene expression after the production of an RNA transcript.
Identifier: GO:0010608
Synonyms: posttranscriptional regulation of gene expression
Parent terms: is a regulation of gene expression
Child terms with annotated genes: regulation of translation (96); post-transcriptional gene silencing (28); regulation of RNA stability (84)
